Organism: Homo sapiens
Source: Gene Ontology annotations
Aspect: biological process
Evidence codes: IMP mutant phenotype

Genes annotated directly (2):
- EPG5 (ectopic P-granules 5 autophagy tethering factor): involved in, IMP PMID:29130391
- RIOK3 (RIO kinase 3): involved in, IMP PMID:24807708

GO term: cellular response to dsDNA
Any process that results in a change in state or activity of a cell (in terms of movement, secretion, enzyme production, gene expression, etc.) as a result of a double-stranded DNA stimulus.
Identifier: GO:1990786
Parent terms: is a cellular response to nitrogen compound; is a response to dsDNA
